microRNA set: MEX3A
Species: Homo sapiens
Database: miEAA, miRTarBase mature

microRNAs (94):
- hsa-miR-1207-5p
- hsa-miR-1260b
- hsa-miR-1275
- hsa-miR-1289
- hsa-miR-1324
- hsa-miR-138-5p
- hsa-miR-149-3p
- hsa-miR-185-5p
- hsa-miR-1909-3p
- hsa-miR-1914-3p
- hsa-miR-204-5p
- hsa-miR-211-5p
- hsa-miR-2276-5p
- hsa-miR-2355-5p
- hsa-miR-2681-5p
- hsa-miR-3153
- hsa-miR-3175
- hsa-miR-3184-5p
- hsa-miR-3191-3p
- hsa-miR-363-5p
- hsa-miR-423-5p
- hsa-miR-4287
- hsa-miR-4306
- hsa-miR-4436b-3p
- hsa-miR-4447
- hsa-miR-4456
- hsa-miR-4469
- hsa-miR-4472
- hsa-miR-4632-5p
- hsa-miR-4644
- hsa-miR-4646-3p
- hsa-miR-4665-5p
- hsa-miR-4685-3p
- hsa-miR-4713-5p
- hsa-miR-4716-3p
- hsa-miR-4723-5p
- hsa-miR-4728-5p
- hsa-miR-4750-3p
- hsa-miR-4763-3p
- hsa-miR-4796-3p
- hsa-miR-4802-5p
- hsa-miR-498-5p
- hsa-miR-5192
- hsa-miR-5194
- hsa-miR-541-3p
- hsa-miR-541-5p
- hsa-miR-5571-5p
- hsa-miR-5591-3p
- hsa-miR-5698
- hsa-miR-625-5p
- hsa-miR-629-3p
- hsa-miR-642a-5p
- hsa-miR-654-5p
- hsa-miR-665
- hsa-miR-6721-5p
- hsa-miR-6722-3p
- hsa-miR-6731-5p
- hsa-miR-6733-5p
- hsa-miR-6734-3p
- hsa-miR-6734-5p
- hsa-miR-6735-5p
- hsa-miR-6738-5p
- hsa-miR-6739-5p
- hsa-miR-6745
- hsa-miR-6769a-5p
- hsa-miR-6769b-5p
- hsa-miR-6778-3p
- hsa-miR-6783-5p
- hsa-miR-6785-5p
- hsa-miR-6791-3p
- hsa-miR-6794-5p
- hsa-miR-6804-5p
- hsa-miR-6825-5p
- hsa-miR-6829-3p
- hsa-miR-6832-3p
- hsa-miR-6836-3p
- hsa-miR-6867-3p
- hsa-miR-6870-5p
- hsa-miR-6879-5p
- hsa-miR-6880-5p
- hsa-miR-6883-5p
- hsa-miR-6890-3p
- hsa-miR-6892-3p
- hsa-miR-6894-5p
- hsa-miR-7106-5p
- hsa-miR-7111-5p
- hsa-miR-7113-3p
- hsa-miR-7154-3p
- hsa-miR-765
- hsa-miR-766-5p
- hsa-miR-7843-5p
- hsa-miR-8085
- hsa-miR-92a-2-5p
- hsa-miR-95-5p
